Organism: Drosophila melanogaster
Source: Alliance of Genome Resources disease annotations
Evidence codes: IEA electronic annotation

Associated genes (2):
- Lam (Lamin): implicated via orthology, IEA based on LMNB2 (Hsa)
- LamC (Lamin C): implicated via orthology, IEA based on LMNB2 (Hsa)

Disease: autosomal dominant primary microcephaly 27
A primary microcephaly that is characterized by small head circumference apparent in early childhood and associated with global developmental delay manifest as delayed walking, inability to walk, impaired intellectual development, and poor or absent speech and that has material basis in heterozygous mutation in the LMNB2 gene on chromosome 19p13.
Identifier: DOID:0051038
Synonyms: MCPH27
Parent terms: is a autosomal dominant primary microcephaly
